# Gerstmann-Straussler-Scheinker syndrome

Organism: Xenopus laevis
Source: Alliance of Genome Resources disease annotations
Evidence codes: IEA electronic annotation

A prion disease characterized by adult onset of memory loss, dementia, ataxia, and pathologic deposition of amyloid-like plaques in the brain.

Associated genes (2):
- prnp.L (prion protein L homeolog): implicated via orthology, IEA based on PRNP (Hsa)
- prnp.S (prion protein S homeolog): implicated via orthology, IEA based on PRNP (Hsa)

Identifier: DOID:4249
Synonyms: cerebellar ataxia, progressive dementia, and amyloid deposits in CNS; cerebral amyloidosis with spongiform encephalopathy; Gerstmann-Straussler disease; Gerstmann-Straussler diseases; Gerstmann-Straussler inherited spongiform encephalopathy; Gerstmann-Straussler-Scheinker disease
Parent terms: is a dementia; is a prion disease; is a Nervous System Heredodegenerative Disorders
